Spectrin/alpha-actinin
Homo sapiens, Harmonizome dataset InterPro Predicted Protein Domain Annotations

Link: https://www.ebi.ac.uk/interpro/entry/IPR018159
Set type: protein domain
Association: protein-protein domain associations by sequence similarity to domain signatures
Measurement: association by computational motif search

Genes (33):
- PLEC (plectin)
- ACTN4 (actinin alpha 4)
- SPTAN1 (spectrin alpha, non-erythrocytic 1)
- KRT77 (keratin 77)
- MCF2 (MCF.2 cell line derived transforming sequence)
- ACTN2 (actinin alpha 2)
- SYNE3 (spectrin repeat containing nuclear envelope family member 3)
- MACF1 (microtubule actin crosslinking factor 1)
- CCDC141 (coiled-coil domain containing 141)
- UTRN (utrophin)
- DSP (desmoplakin)
- ACTN3 (actinin alpha 3)
- EVPL (envoplakin)
- MCF2L (MCF.2 cell line derived transforming sequence like)
- EVPLL (envoplakin like)
- SPTA1 (spectrin alpha, erythrocytic 1)
- DRP2 (dystrophin related protein 2)
- AKAP6 (A-kinase anchoring protein 6)
- SYNE2 (spectrin repeat containing nuclear envelope protein 2)
- DMD (dystrophin)
- MCF2L2 (MCF.2 cell line derived transforming sequence-like 2)
- SPTB (spectrin beta, erythrocytic)
- SPTBN4 (spectrin beta, non-erythrocytic 4)
- ACTN1 (actinin alpha 1)
- SYNE1 (spectrin repeat containing nuclear envelope protein 1)
- SPTBN2 (spectrin beta, non-erythrocytic 2)
- DST (dystonin)
- KALRN (kalirin RhoGEF kinase)
- SPTBN5 (spectrin beta, non-erythrocytic 5)
- TRIO (trio Rho guanine nucleotide exchange factor)
- PPL (periplakin)
- SPTBN1 (spectrin beta, non-erythrocytic 1)
- SESTD1 (SEC14 and spectrin domain containing 1)
